Organism: Caenorhabditis elegans
Source: Gene Ontology annotations
Aspect: molecular function
Evidence codes: IEA electronic annotation

Genes annotated directly (1):
- rbx-2 (RING-box protein 2): enables, IEA

GO term: NEDD8 ligase activity
Catalysis of the transfer of NEDD8 to a substrate protein via the reaction X-NEDD8 + S = X + S-NEDD8, where X is either an E2 or E3 enzyme, the X-NEDD8 linkage is a thioester bond, and the S-NEDD8 linkage is an isopeptide bond between the C-terminal amino acid of NEDD8 and the epsilon-amino group of lysine residues in the substrate.
Identifier: GO:0061663
Parent terms: is a NEDD8 transferase activity; is a ubiquitin-like protein ligase activity
